Organism: Drosophila melanogaster
Source: FlyBase gene groups

Members (20):
- Baldspot (baldspot)
- bond (james bond)
- CG16904 (uncharacterized protein)
- CG17821 (uncharacterized protein)
- CG18609 (uncharacterized protein)
- CG30008 (uncharacterized protein)
- CG31141 (uncharacterized protein)
- CG31522 (uncharacterized protein)
- CG31523 (uncharacterized protein)
- CG33110 (uncharacterized protein)
- CG5326 (uncharacterized protein)
- CG6660 (uncharacterized protein)
- CG8534 (uncharacterized protein)
- CG9458 (uncharacterized protein)
- CG9459 (uncharacterized protein)
- Elo68alpha (Elongase 68alpha)
- Elo68beta (Elongase 68beta)
- eloF (elongase F)
- Elovl7
- sit (stuck in traffic)

Gene group: Fatty acid elongases (ELOVL)
Identifier: FBgg0000965
Parent terms: subgroup of Non-aminoacyl acyltransferases (NAAAT)
